ZNF384 ES-E14 mm9
Mus musculus, Enrichr library ENCODE TF ChIP-seq 2015

Set type: target genes near binding peaks of a transcription factor in ChIP experiments
Resource: http://genome.ucsc.edu/ENCODE/downloads.html

Genes (1997):
Scmh1, Snu13, Tafa2, Gtf2ird1, Gpbar1, Ltap1, Elapor1, Garin2, Fam216a, Ephb3, Dapk1, Zfp40, Emc10, Oas1g, Lamp2, Picalm, Ahsa2, Il34, Rrp8, Ppil2, Slc16a1, Srrm1, Sar1b, Polr2i, Kmt5a,
Hoxa11, Tmem221, Prpf38a, Cenpk, Ccdc112, Tent2, Tnpo3, Nfat5, Mir100hg, Cep164, 4930452A19Rik, Btd, Neurod2, Ctif, Wdr45, 2500004C02Rik, Anapc10, Rack1, Apoc1, Luc7l, Esyt2, AI462493, Celf5, 2700099C18Rik, Arl15,
Ruvbl1, Rangap1, Copg2, Tnrc6a, 9330182O14Rik, Gatc, Cip2a, Tmt1a2, Mrpl9, Gm14164, Oas1c, Zbtb40, Rere, Mrpl10, Trip12, Dclre1a, Fam53b, Itga6, Tmem248, Sec14l1, Gatm, Esrp1, Ralyl, Ak4, Ociad1,
Nek9, Abce1, Erh, Camk1g, Zfp790, Lrp2bp, Golga3, 5031434O11Rik, Zfp384, AA465934, 2310011J03Rik, Rnf10, Drc2, Caap1, Nlk, Pik3c3, Sf3b2, Mrpl48, Kat14, Lpar4, Smc2, Smg7, 2310068J16Rik, Eif5a, Cpe,
Ubr7, Bard1, Med18, Dbp, Pcgf3, Ralgapb, Nadsyn1, Naa20, Rps6ka1, Ccdc93, Zfp672, Pop4, Gpr68, Stk38l, Trappc4, Srp9, Mcf2, Atad2, Sema6c, Mir34a, Gm11545, Tbcb, Dzip3, Cenpo, Rnf103,
Poc1a, A330069E16Rik, Morf4l1, Ift80, Gas2, Gm4827, Psma4, Zfp827, Aen, Topbp1, Gtf2h2, Or10aa3, Xrcc6, Dynll1, Klhl11, Krt222, Peli1, Mrpl17, C2cd5, Ikzf2, Otx2, Nubp2, Zfp444, Acsbg2, Acat1,
Them7, 5530601H04Rik, Grik4, Blcap, Ascl4, Platr14, Prpf3, AW209491, Erbin, Ptch2, Eif4ebp1, Wdr1, Ribc2, Ncor2, Med14, Mir5135, Myadm, Pcdh17, Eya3, Stpg1, Afg1l, Trappc5, 2700049A03Rik, Ttll6, Selenos,
Trap1, Snx1, Nme7, Fam98c, Mindy3, Atrip, Glt6d2, Lmo4, Btla, Fnbp1l, Or2ag20, Sec14l5, Rxfp3, Gm5069, Slc25a3, Stt3b, Dlat, Gm20063, Brca1, Fn1, Atoh1, Chp1, Gm20604, Tmem45a, Fgf12,
Rab22a, Or1e29, Pet117, Kdm4d, Gclc, Peg12, Shld2, Ccdc22, Cdh13, Mrpl28, Srm, Bcl6, Slu7, Cbfb, Nat2, Zmynd11, Trim23, L3mbtl3, Cryl1, Mindy2, Trim35, Triap1, Hmgb1, Wdr75, Rpl7,
Aph1c, Meg3, Psmd14, Uqcrq, Igsf1, Fam185a, Ccser2, Tpk1, Zfp946, Prrt4, Slc38a10, Bdp1, Pole2, Eif3l, Dpysl2, Leprotl1, Dpep3, Mis18bp1, Zmym6, Samd1, Hspb1, Kif5b, Rpl27, Mcm3ap, Tfe3,
Ralgps1, Rbm41, 4930503L19Rik, Foxd3, Epdr1, Rnf167, Mdc1, Trim67, Iscu, Adamts2, Pcdhga1, U05342, Cnpy3, Zfp277, Dcakd, Rnf121, Stard6, Retreg2, Sgk3, Zfp280b, Platr22, Gtf2a1, Trim8, Tsc22d4, Adgrb1,
Mir142, Chsy1, Cct8, Rps15a, Ccnk, Ppp4r4, Ppp4r1l-ps, Cnot11, Rpl37a, Ttc9c, Rhot1, Eid1, Sptan1, BC024582, Usp15, AI118078, Oxnad1, Pabpn1, Hnrnpul2, Atp1a1, Rilpl2, Srsf3, AW495222, Smc2os, Omg,
Igf2bp1, Zfp664, Nhlrc2, Mapk4, Zhx2, Rbm12, Zfp719, Maged1, Ash2l, Akirin2, Pramel1, Naa10, Palmd, Grcc10, Kcnk6, Ccr4, Spmip3, Adat1, Rad51ap1, Hoxa11os, Ust, Terf2, Loxl1, Pja1, Vps36,
Qars1, Tob2, Dcph1, Ddx59, Polr3a, Eef1b2, Rad51, Bche, Srrm2, Adamts8, Thoc3, Tfrc, Mcm2, 1110028F18Rik, N4bp2l2, Pcdhb18, Gm1653, Slc68a1, Psmc6, Mcm6, Ccdc141, Swsap1, Wee1, Slc7a11, Med6,
Fam236e, Ppm1k, Ccdc116, Nudt7, Hnrnpl, Prpsap2, Smpd3, Fsbp, Scaper, Tmem94, Fhl3, Arpc3, Vps29, Rnf17, Sgip1, Gfra2, Usp36, C1ra, Pan3, Sephs1, Nnt, Cntn1, Ankrd40, Jak3, Utp14b,
Zfp936, Zfp143, Chek1, Fzd10, Chl1, LOC100504608, Esx1, Rev3l, Panx2, Tle4, Polq, Blmh, Dmrtb1, Rngtt, AI316807, Rcc2, 5830432E09Rik, Chd3, 3110009E18Rik, Spa17, Bcas1os2, Foxc1, Cbx6, Hmbs, Dleu2,
Ilf2, Zfp93, Slc41a2, Neu1, Carhsp1, Skida1, Ctsl, Ss18l2, Atp1b2, Slc2a3, Ctbp2, Psmd3, Cenpp, Pcyox1l, Zbtb24, Mbnl2, Inip, Slc16a4, Ckmt1, Slc61a1, Gfod2, Radx, Pole3, Carmil1, Slc9a1,
Rtraf, Smim13, Clspn, Psmd12, Auts2, Prox1, 1700029H14Rik, Txndc15, Lta, Cyp51, Fgfr4, Cxxc1, Xpnpep2, Kdg4, Taf13, Cradd, Slc9a8, Gstt3, Slc5a6, Eif3c, Ocrl, Umps, Rps19bp1, Stk25, Zfp574,
Atxn2, Syt17, Garin5a, Pgpep1l, Lipe, Rcan2, Rexo2, Irf2bp1, Ticam1, MLL2, Zfp607a, Sfpq, Ccn1, Ube2d2a, Trim34a, Rfx3, Wipf2, Prelid2, Map6, Acsl3, Dhx38, Plpp6, H2ac10, Fastkd1, Fars2,
LOC100504703, Rnf5, Phc1, Stap2, Dpy19l2, Tmem82, Atxn3, Mcm3, Slx4ip, Txnl4b, H3c3, Myh11, Dhcr7, Atl3, Hspa4, Gnb2, Nhp2, Appl1, Cib1, Smad7, Ung, Gm15787, Arl5a, Fhl1, Rps25,
Slc25a35, Emp1, Mob1b, Nup205, 2610203C22Rik, Atp5mc2, Kif13b, Mrm2, Neto1, Acad11, Sec24c, Ppfibp2, Rsbn1l, Slfn5, Pabpc4, Ints13, Cpt1c, Pgap2, Hoxc5, Lactb2, Napa, Hnrnpa1, Rab11b, Cass4, Luzp1,
Tex30, 4930591A17Rik, 4930567H12Rik, Xist, Dennd4c, Tarbp2, Plcxd2, Mcoln3, Fmn1, Ggt5, Tfam, Nfxl1, Apoo, Csrnp1, Ak3, Thnsl2, Gm2a, Gata6, Tmem100, Lrch2, Gm10052, Crb3, Mreg, Rab6a, Lratd1,
Dtwd2, Nr0b2, Rps26, Spryd4, Hsd17b7, Nphp1, Plscr3, Atp6v1e1, D130043K22Rik, Mrpl14, Casp8ap2, 1700125G22Rik, Npm1, Ptpmt1, Slc9b1, Fbxo15, Rlim, Nudt1, Zfp39, Btbd18, Gm20735, Pex11g, Trub2, Suz12, Cdca5,
Akt2, Prdm1, Ywhag, Rnf125, Pgm3, Onecut2, Chrac1, Ddx20, Zc3hc1, Pla2g6, Nop58, Kcnt2, Fes, Vgll4, Plbd2, Elp3, Gins1, Ints8, Aldoart2, Kctd16, Ercc6l2, Myc, Slc39a9, Adgrl1, Atg16l1,
Ess2, Kars1, Trpv2, Gpc1, Tspan11, Cep83os, Snapin, Usf2, Cfap43, Utp25, Vhl, E2f2, 1500012K07Rik, Hacl1, Zmym5, Ift70a2, Ttc28, 9430015G10Rik, Shprh, Gtf2i, Zcchc13, Ammecr1, Cacna1a, Tfap4, Uck1,
Lhx4, Znhit3, Mir302b, Tle2, Polg2, Stag3, Pigo, Cfap61, Tmed9, 1810009A15Rik, Clcn5, Ube2d2b, DUSP13, Rnf113a2, Cdc6, Ccdc191, Smc4, Klf6, Tmsb4x, Fntb, Tspan17, Ublcp1, Reps2, Plekhg2, Rpa2,
Cnbd2, Madd, Ing4, Tenm3, Tlcd4, Apof, Pknox1, Rad51ap2, Tdrd3, Ube2i, Bcas2, Sp5, Gli1, Nudt12, 1700019G24Rik, Ercc4, Pym1, Lynx1, Fem1c, Prr13, Ehbp1, Rprd1a, Ddx47, Zc3h3, Pipox,
Ddx56, Lrrc46, Pnldc1, Ing3, Nipsnap2, Trappc13, Zfp995, Ccdc163, Pxt1, B3galt6, Crnde, Map2k7, Eif3d, Cyth4, Utp14a, Gimap9, Ctnnd1, Pdpn, Trafd1, Kbtbd7, Miso1, 4930511M06Rik, Fam174c, Or1m1, Tcl1b3,
Cat, Mdk, Cep250, Trim71, Brip1, Pisd, Rps7, Rapgef6, Sh2b3, Slc35b1, Plod3, Abtb3, Amigo1, Mif4gd, Trps1, Six6, Erbb3, B230217C12Rik, Gba2, Rp9, Taco1, Frg1, Fbxo42, Chtop, Btaf1,
Cdyl2, Ahr, Scarna2, Serpinb9, Gm19705, Ces1d, Pcyt1b, Mapk8ip3, AA543186, Atp8b3, Crocc, E230016K23Rik, 9530068E07Rik, Gadd45g, Prpf31, Timm9, Oxsr1, Gabpb1, Ppwd1, D630003M21Rik, Hoxc12, Tbc1d10b, Hint2, Hivep3, Pkd1l3,
Nifk, Mad2l1, Hbp1, Pif1, Naa25, Mbtps2, Myadml2, A4galt, Scin, Sema3g, Angel1, Smc3, Dstn, Pdia6, Csgalnact2, 4933430I17Rik, Tcea3, Zfp799, Wtap, Cnot3, Ptp4a1, Nupr2, Edaradd, Magt1, Arf5,
Antxr1, Coprs, Tra2b, Snora16a, Anxa9, Zfp101, Zfp438, Pik3cb, Cpeb3, Msl1, Fzd7, Tpx2, Prrc2a, Tmem164, Themis2, Ube2e3, Aym1, Gtf2a2, Klhdc2, Zfp182, Abcc10, Cfap53, Gnl3, Tonsl, Rhobtb3,
Notch4, Leo1, Rpl38, Slc25a27, Trim36, 1110038B12Rik, Amz2, Sox2, Adra1d, Pisd-ps1, Exd2, Cyb5r1, B130024G19Rik, Csnk1g3, Qng1, Trerf1, Gm17801, Anapc5, Tfpt, Popdc1, Gypc, Steap1, Tmem186, Mospd3, Mir700,
Mettl27, Ccar1, Zc3h12c, 4930524O08Rik, Rpl35a, A630072M18Rik, Hspa13, Dusp23, Zfp981, Cdk17, S100pbp, Arl2bp, Frat1, Rbm38, Defb44-ps, Yy2, Rmrp, Qsox2, Gm5464, Snta1, Qki, Ubr2, Patl1, 1700028E10Rik, Slc30a2,
Rgp1, Fbxw2, Ier3ip1, Mios, Dnajc6, Slc25a14, AB099516, Tspan31, Fancg, Hsd3b7, Map3k3, Uckl1, Kdm5a, Tram1, Prpf19, Nbr1, Tnpo2, Pfdn1, Ell, Zc3h6, Zfp207, Smim8, Usp1, Med17, Cirbp,
Zbtb43, Ext2, Acsbg3, Poli, Snx5, Alg6, Ydjc, Bkgd, Dnali1, Flt1, Moxd1, Uqcc1, Adamts6, Slc30a1, Zkscan8, Zfp428, Ska1, Nfib, Arl6ip5, Tubd1, Tcea2, E2f1, Ddx19a, Sod1, Gtf2a1l,
Shmt1, Psma3, Cask, Dclk2, Izumo4, Clta, Ppard, Tll1, Hdhd5, Chadl, 4933422A05Rik, Atxn1l, Ttc8, Zfand2b, Phgdh, Thap11, Atp6v1g1, Mir302c, Pgs1, Cd2ap, 6230400D17Rik, Sarm1, Cisd2, Atad3a, Hexim2,
Asxl1, Dok5, Vcf2, H2bc4, Strap, Plpbp, Ints10, 2410006H16Rik, Mfap3l, Tuft1, Cpsf6, Pgbd1, Tmem218, Syde1, Itpr1, Tjp1, Garem2, Poll, Ube2d-ps, Ppfia3, Pou2f2, Lrriq1, Rab5b, Prr12, Wipf1,
Itgb1, Rhobtb2, Pycard, Srsf1, Npcd, Usb1, Tor1aip1, Prpf38b, Gm4349, Pigc, Hmgn3, Pnpla8, Hsp90ab1, Lrig2, Ssbp4, Trpa1, Psmb6, Prss45, Pmm2, Aldoa, Mad2l1bp, 1700001G11Rik, Pcbp1, Cnpy4, Gemin2,
Ttyh2, BC065397, Acot9, Mtif3, Egr4, Tmcc2, Specc1, Ybx3, Oas1b, Mid1, Slc35b4, Tjp2, Brat1, Evx1, Nopchap1, Egln2, Cep83, Immt, 2810454H06Rik, Soat1, Rmp24, Entpd1, Cdkl5, Zfp518a, Tnfaip8,
B3gnt7, Polr2f, Commd10, Atp5f1a, Usf3, Pcbd2, Ift172, Zfp354a, Dleu7, Zfhx2, Lmtk2, Oas1a, Nat10, Nudt5, Lrrk1, Klf10, Lurap1, Scube3, Or2t45, Lrrc49, Fig4, Plxnd1, Hsd17b12, Efhc2, Abcg2,
Txlna, Aamdc, Wwp2, Cdh3, Abca14, Arhgap18, Mkln1os, Pdgfrl, 2410002F23Rik, Iqce, Nipbl, Dlg1, Cep57, Cc2d2a, Cdk11b, Tln1, Azi2, Pik3r6, Ccdc14, Psma1, 1700025B11Rik, Atp13a1, Zw10, EU599041, Clip1,
Fam111a, Gpr19, Fhit, Spock2, Mthfs, Zfp319, Aar2, Clk3, Got2, Avl9, Smc1b, Snord55, Mettl14, Prkar1a, Mrpl32, Zfp985, Bmal1, Tvp23b, Supt20, Csnk1a1, Ppcdc, Slc31a2, Orc2, Neurl2, Slc1a2,
Cadps, Dpysl3, Scg2, Tmem258, Sntb2, En1, AA387883, Zfp507, Zfp512, Tor1aip2, Tmem67, Kcnq1ot1, Nbdy, Zfp521, Atp5mc1, Snhg12, Glipr1, Eva1b, Trib2, Cd52, Nabp2, Snf8, Ptdss2, Tagln2, AI661453,
Reps1, Polrmt, Clmn, Gja4, Jag1, Psma2, C1rb, Spry4, Naa11, Rfc2, Pigv, Pfas, Dnttip2, Zc3hav1, Ccdc160, Copg1, Or2y1, Zfat, Gm5643, Cahm, Mir3108, Pttg1, Crnkl1, Ssb, Samtor,
Pfkl, Gm16063, Ccdc121rt2, Snhg17, Edrf1, Vps51, 2310010J17Rik, Pacsin2, Lrrc3c, Ppfia1, Zfp27, Mycl, Trim37, Rps10, Magohb, 4921531C22Rik, Cfi, Fbxo47, Cpne8, Fam76b, Adamts10, Fbln1, Snrnp70, Cd244a, Scfd1,
Tnc, Nop9, Epb41l4a, Cflar, Snrpg, Tspan12, Sertad1, Sumo1, Wdr74, Bcl2, Gm4890, Mob3a, Nbn, Mkks, Syngr4, Scpep1, Srcin1, Fam222a, 5730405O15Rik, Dmrtc1a, Qrich1, Ccdc146, Rdm1, Adam17, Prss8,
Gpr35, Usp32, Slc20a2, Hey2, Exd1, Blzf1, Mrpl30, Mapkbp1, Rccd1, Hnrnph1, Actl6a, Rprd2, Calm2, Dus3l, Ncoa7, Tyw3, Cdc123, Shmt2, Mtif2, Rbm26, Rad51c, Dop1b, Lsm11, Ndfip2, Tmem47,
Prpsap1, Dnai3, Mak16, Rfwd3, Miga2, Zfp91, Il1rap, Pus1, Dcaf17, Fndc3b, Tbx3, Fmr1nb, Spdyaos, Cdkn2a, Sdf4, Dbi, Gpr85, Glo1, Rrm1, Foxo1, Ptpn3, Gpx5, Acyp1, Plekha3, Ino80d,
Eapp, Cops5, Abi1, Plekha4, Acad12, Ctsc, 1810024B03Rik, Plpp3, Sp3, Gm13363, Gtf3a, Prcc, Rps6kb1, Sgta, Herc4, Rptor, Zfyve27, Ubald1, Kif4, Scamp3, Snx13, 4831440E17Rik, Timp4, Ppp6r2, Nol7,
Morf4l2, Lyrm4, Gsr, Scn3a, Rps8, Rplp2, Tspo2, Dck, Agpat3, Stard3nl, 2610035F20Rik, Fmr1, Rab11fip5, Eif3e, Morrbid, Glud1, Parl, Hif1a, Zfp395, Pdia3, Ephb6, Cisd3, Prkcz, Klf7, Phf8,
Lgals4, Slx1b, E130304I02Rik, Gm17066, Zkscan3, Gm2109, Riok1, Rasd1, Cdc42se2, Chfr, Ttbk1, Ppp1r8, Ddx19b, Med11, Btbd10, Fam169a, Ap4e1, Pmf1, Otud4, Serpinh1, Tle3, Nono, Pdxdc1, Prkag1, Cbr1,
Ralbp1, Cops8, Psmd7, Wdr37, Spg11, Arsg, Timm13, Actr8, Uba1, Slc35a1, Apoo-ps, Orc1, Wwp1, 1700018L02Rik, Tomm20, Slc25a38, Mxi1, Mad2l2, Sap30, Snip1, Marchf7, Clcf1, Trpc2, Terc, Gemin6,
Plcl2, Slc16a6, Taf6l, Mccc1, Sord, Wdr6, Stk32b, Trp53cor1, 9230116N13Rik, Alkbh4, Serpinb6a, Rnf135, Hoxd8, Rexo4, Rab3gap2, Gga2, Pcdhb22, Txnl1, Stc1, Fan1, Arid3c, Uba52, Hpdl, Nsmce3, Zscan10,
Kat2a, Rft1, Gpc2, Tyw1, Bltp2, Insyn2b, BC030867, Sh3glb2, Ercc6l, Eif4e, Cep72, Fgfr1op2, Ndufa3, Stag2, Zfp536, Rbm45, Stbd1, LTO1, Gm20751, Aim2, Mtss1, Mettl8, Ckap2, Cnot10, Actb,
Tjap1, Patz1, Ebf1, Slc25a20, Gas1, Raly, Mzf1, Vps39, Tcf7, Cabyr, Aqp8, AK010878, Cryz, Gm16894, Zfp951, Tsen54, Adamts7, Apom, Sftpb, 1700047G03Rik, Naa50, Dhrs3, Zfp867, Elk3, Ybey,
Ivns1abp, Rps23rg1, Kcnh1, Elmo2, Ccl27a, Dhps, Rad9b, Tut7, Slc38a2, Vma22, Tbc1d23, Oasl2, Rnf141, B930092H01Rik, Sh3bgrl, Wif1, Wdfy3, Mast1, Smyd3, Copb1, Cdkn1b, B3gnt2, Slc7a7, Tbx15, Jph3,
Gmcl1, Prss44, Arrb2, Fam241a, Nqo2, Ino80dos, Mtmr4, Stam, Jhy, Aifm1, Ccdc77, Ccdc34, Tram2, Narf, Atp7a, Rgs16, Rtf2, Sowahb, Ap1m1, Cpeb2, Chn1, Chchd1, Crisp2, Barhl1, Rora,
Usp13, Setd3, Pcnx4, D030056L22Rik, Vps37b, Pigp, Igf1r, Slc16a14, Mmaa, Taok3, Dph3, Aaas, Pctp, Ttc19, Gstt2, Slc30a5, Gpr75, Dbn1, Pdk1, Cnppd1, Adtrp, Scn9a, Lars1, Gbp3, Anapc1,
Lrrc4c, Zc3h14, Mus81, Col11a1, Atp6v1a, Gm11627, Lyplal1, Azin2, Zbtb1, Terf2ip, Gm9159, Ca12, Zcchc8, Kcnj2, Tpbg, Mcm9, Fbxo36, Cltb, Mir5122, Pccb, Mettl4, Fmnl3, Snhg5, Rnls, Sqor,
Hpf1, Qtrt2, Etv1, Zfp383, Ttc27, Vps26c, Gm16023, Ptrh2, Ciz1, Abcb1b, Atg2a, Ralgapa2, Lockd, Il3ra, Slc35b2, Ap1g1, Lztfl1, Eid2, Stx11, Ube2f, Tmem106a, Mnd1, Txndc8, Fam117a, Fus,
Fgf13, Zfpl1, Aplnr, Akap12, Atp6v0b, Pgam1, Capns1, Tbrg4, Nploc4, Sgce, Tex14, Oprl1, Snw1, A930009A15Rik, Ech1, Ccn2, Taf5, Crebl2, Cdc73, Nemp2, Gtpbp4, Nfatc4, Necap1, Ttc3, Mir688,
Tomm22, Otx2os1, Plekhm3, Stn1, Cdk5rap3, Gm13483, Rpp21, Acp6, Scara5, Hnrnpu, Hoxa3, Klhdc10, Dhrs1, Gmfg, Carmil3, Zfx, Mmadhc, Zfp106, Zfp809, Bvht, A930018P22Rik, Kdm3b, Txndc12, Gpn3, Slc26a3,
Stx3, Spred2, 4930467D21Rik, Tmem143, Tank, Pom121, Ciao2a, Marchf8, Rbm12b2, Zbtb45, D630041G03Rik, Gm11696, Psph, Hlx, 2810408M09RIK, Zfp30, Mnat1, Vcam1, Catsper2, Fam184b, Immp2l, Pals2, Steep1, Prkab2, Adcy7,
Gm5084, Hmg20b, Wdr5b, Fbxo5, Tsn, Ct55, Sacs, Nectin3, Nr2f2, Acer2, Rplp0, Snrnp200, Fxn, Ubtf, Ctnna3, Stk11ip, Mir692-1, Cyp39a1, Ndufab1, Dhodh, Asl, Nav3, Cct6a, Htr3a, Sart3,
Matk, Celf4, Cwc15, Zfp948, Tcof1, Irak2, Ripk1, Pafah1b2, Sfrp1, Tfg, Tmem97, Ado, Slc18a3, Dnajc13, Polr2h, Zmiz2, Atg14, Parp1, Acsl4, Spata16, Tmem102, Fis1, Serpinb9b, Tek, Snx10,
Eefsec, Vmp1, Srp14, Kpna2, Dpcd, Krcc1, Il7, Ptprg, Cd1d2, Comtd1, Commd7, Dhx58, Mns1, Gm14634, Itpkb, Setx, Cdc25a, Cops7b, Rpl6, Adhfe1, Gata3, Spata6l, Siae, Fzd10os, Tex9,
Pcdhga8, Plin3, Rell1, Atf7ip, Psenen, 3110045C21Rik, Wnt3a, Gcc2, Sh3bp5l, Cry1, Rnf13, Rmnd1, Zbtb25, Hccs, Rex1bd, Atcay, Atxn2l, Zfp423, 4930578M01Rik, Fnip1, Auh, Ambra1, Adra1a, B3gnt5, A830018L16Rik,
Prpf4b, B330016D10Rik, Snord49b, Npr3, Tnfrsf26, Tnrc18, Tuba1a, Fchsd2, Crebbp, Pcdhb16, Ccdc92, Adam9, Tcf3, Kdm3a, Vps4a, Ubxn4, Il17rd, Nrf1, Phf12, Lsm10, Tox, Rtn4, Nkrf, Smpd5, Eipr1,
Haus5, Gpc6, Pdgfd, Lurap1l, Tnfrsf21, Wfs1, Xiap, Copz2, Oma1, Cgnl1, Tcf12, Creb3, Nr2f6, Tm7sf3, Ankrd54, Eef2k, Dhx8, H2-M5, Gfi1, Cklf, Ptrhd1, Pitpnc1, Ppp1r16a, Jarid2, Zmat1,
E130006D01Rik, Mir1907, Nvl, Yars1, Galnt1, Cdkal1, Slitrk5, Utp20, Dmxl1, Zmat2, C9orf72, N4bp2, Lacc1, Ccdc122, Gm10532, Virma, Atad3aos, U2af1l4, Pbx1, Phf21a, Mir302a, Senp6, Lars2, Rxylt1, Fxr2,
Macroh2a2, Adam22, Ocel1, Id3, Rpl10, Mir882, Lpin2, Jade2, Stx16, Taf1d, Mitd1, Mkln1, Mettl22, Ppp1r2-ps3, Rsrc2, Tpp2, Stamos, Tprg1l, Slc39a2, Phf6, Gins4, Kntc1, Ccdc174, Snord99, Atp6v0a1,
Gramd1b, Tmem63b, Nova1, Gab2, Timm10, Tmem18, Dnajc8, Mrpl52, Sik2, Pgm2l1, Gdi2, Ncoa4, Cited4, Tcf7l2, Tex2, Gse1, Mir1956, Lrrc1, Lrtm1, Arnt2, Impa2, Aga, Rgmb, Tyro3, Chd2,
Sfr1, A330023F24Rik, Klf14, Mpzl3, Dsc2, Extl1, Drc4, Pou2f1, Atp5mc3, Scn2b, Krt86, Peg10, Slc25a11, Luc7l2, Ndufs1, Fos, Ipo11, Dnajb9, Slc7a1, Creld1, Ppp1r15a, Grn, Stip1, Lrig1, Helz2,
Taf6, Elavl2, Erlin2, Mgme1, Mycn, Galr2, Prkrip1, Kif2c, Igf2bp3, Fbxw9, Cltc, Spaar, Spsb3, Snx29, Misp, Hacd4, Ogt, Fam107b, Gm16551, Or8s8, Zfp738, Ect2, Cxxc4, BC025920, Igsf9b,
Gli2, Commd8, Smpd1, Taf1, Bcl11b, Casp8, Map6d1, Phip, Samhd1, Sae1, Iqcg, Pisd-ps3, Zdhhc17, Ap1s2, Gdpgp1, Cstf3, Prorp, Zdhhc8, Nxt2, Dync2i2, Prpf39, Bnip3l, Mllt1, Clasp1, Sh3kbp1,
Pex19, Ppargc1b, Nagk, Rpl5, Vegfd, Nup35, Kat8, Dock4, Mtmr7, Tango6, Efna3, Wdfy2, Rpl41, Mthfsl, Pou4f2, Fignl1, 4933412O06Rik, Zfp788, Las1l, Ferry3, Prelid3a, Plekha8, Abraxas2, Apol7d, Chst7,
Tbc1d19, Sirt6, Fmr1os, Mir370, Cetn4, Lamtor3, Fdps, Rtl8b, Marchf5, Hs3st3a1, Wrap53, Gng2, Fyb2, Zfp606, Setd7, Ppp2r5b, 4930547E08Rik, Mir5128, Lgi1, 5430403N17Rik, Anxa7, Coq5, Mir124a-1hg, Tmx3, Hes1,
Dyrk1a, Etv5, Gm20257, Tmem33, Pum1, Eif3k, Ppp2r3c, Pbrm1, Trmt10a, Zswim7, Fbn1, Foxr1, Stim2, Bola2, Kcnc3, Ric8b, Coq4, Nefm, Shroom3, Obox6, Tmem242, Melk, Mlxip, Tm9sf4, Sec62,
Radil, Ubap2l, Ddx5, Pcdha12, Ddb2, Cpne1, Spp1, Pakap, Srxn1, Pmaip1, Nf2, Got1l1, Suco, E130102H24Rik, Samd9l, Uba5, Urm1, Nol8, Cage1, Rab5c, Rwdd2a, Ilf3
